F box proteins (FBOX)
Drosophila melanogaster, FlyBase gene groups

Identifier: FBgg0000157
Child terms with annotated genes: F box only proteins (FBXO) (28); F box and wd domain proteins (FBXW) (3); F box and leucine-rich repeat proteins (FBXL) (12)

F box only proteins (FBXO) (28):
bard, CG11044, CG11658, CG12520, CG13085, CG13088, CG14937, CG2247, CG30466, CG31633, CG32221, CG34025, CG4911, CG5003, CG5961, CG7148, CG7707, CG9316, dmpd, FBXO11, Fbxo42, fsd, Fsn, jet, morgue,
ntc, pall, Rca1

F box and wd domain proteins (FBXW) (3):
- Fbw5 (F-box and WD repeat domain containing 5)
- slmb (supernumerary limbs)
- ago (archipelago)

F box and leucine-rich repeat proteins (FBXL) (12):
- CG9003 (uncharacterized protein)
- CG13766 (uncharacterized protein)
- CG12402 (uncharacterized protein)
- Skp2 (S-phase kinase-associated protein 2)
- Fbl6 (F-box and leucine-rich repeat protein 6)
- Ppa (Partner of paired)
- Fbxl4 (F box and leucine-rich-repeat gene 4)
- CG8272 (uncharacterized protein)
- Fbxl7 (F-box and leucine-rich repeat protein 7)
- Kdm2 (Lysine demethylase 2)
- FipoQ (F-box involved in polyQ pathogenesis)
- CG32085 (uncharacterized protein)
